Gene list: CHEK2
Species: Homo sapiens
Database: Harmonizome dataset PhosphoSitePlus Substrates of Kinases
Description: checkpoint kinase 2. In response to DNA damage and replication blocks, cell cycle progression is halted through the control of critical cell cycle regulators. The protein encoded by this gene is a cell cycle checkpoint regulator and putative tumor suppressor. It contains a forkhead-associated protein interaction domain essential for activation in response to DNA damage and is rapidly phosphorylated in response to replication blocks and DNA damage. When activated, the encoded protein is known to inhibit CDC25C phosphatase, preventing entry into mitosis, and has been shown to stabilize the tumor suppressor protein p53, leading to cell cycle arrest in G1. In addition, this protein interacts with and phosphorylates BRCA1, allowing BRCA1 to restore survival after DNA damage. Mutations in this gene have been linked with Li-Fraumeni syndrome, a highly penetrant familial cancer phenotype usually associated with inherited mutations in TP53. Also, mutations in this gene are thought to confer a predisposition to sarcomas, breast cancer, and brain tumors. This nuclear protein is a member of the CDS1 subfamily of serine/threonine protein kinases. Several transcript variants encoding different isoforms have been found for this gene. [provided by RefSeq, Apr 2012] (NCBI Entrez Gene Database, 11200)
Link: http://www.ncbi.nlm.nih.gov/gene/11200
Set type: kinase
Association: substrate-kinase associations from low-throughput or high-throughput phosphoproteomics data
Measurement: association by data aggregation

Genes (23):
- E2F3 (E2F transcription factor 3)
- TP53 (tumor protein p53)
- MAPT (microtubule associated protein tau)
- MDM4 (MDM4 regulator of p53)
- CHEK2 (checkpoint kinase 2)
- H1-2 (H1.2 linker histone, cluster member)
- TTK (TTK protein kinase)
- ELAVL1 (ELAV like RNA binding protein 1)
- CDC25C (cell division cycle 25C)
- XRCC1 (X-ray repair cross complementing 1)
- VHL (von Hippel-Lindau tumor suppressor)
- FOXM1 (forkhead box M1)
- LATS2 (large tumor suppressor kinase 2)
- CDK11B (cyclin dependent kinase 11B)
- PML (PML nuclear body scaffold)
- CDC25A (cell division cycle 25A)
- REV3L (REV3 like, DNA directed polymerase zeta catalytic subunit)
- RB1 (RB transcriptional corepressor 1)
- AATF (apoptosis antagonizing transcription factor)
- E2F1 (E2F transcription factor 1)
- TRIM28 (tripartite motif containing 28)
- BRCA1 (BRCA1 DNA repair associated)
- BDNF (brain derived neurotrophic factor)
